positive regulation of canonical Wnt signaling pathway
Drosophila melanogaster, Gene Ontology annotations

Any process that increases the rate, frequency, or extent of the Wnt signaling pathway through beta-catenin, the series of molecular signals initiated by binding of a Wnt protein to a frizzled family receptor on the surface of the target cell, followed by propagation of the signal via beta-catenin, and ending with a change in transcription of target genes.

Identifier: GO:0090263
Synonyms: positive regulation of canonical Wnt receptor signaling pathway; positive regulation of canonical Wnt receptor signalling pathway; positive regulation of canonical Wnt-activated signaling pathway; positive regulation of Wnt receptor signaling pathway through beta-catenin
Parent terms: is a positive regulation of Wnt signaling pathway; is a regulation of canonical Wnt signaling pathway
Regulates: positively regulates canonical Wnt signaling pathway
Aspect: biological process
Evidence codes: IBA biological aspect of ancestor; IDA direct assay; IGI genetic interaction; IMP mutant phenotype; IPI physical interaction; NAS non-traceable author statement

Genes annotated directly (58):
- sona (sol narae): involved in, IMP PMID:31332194
- kto (kohtalo): involved in, IMP PMID:18451032
- tws (twins): involved in, IGI with dsh PMID:14973271; IGI with sgg PMID:14973271; IGI with pan PMID:14973271; IMP PMID:14973271
- Kap3 (Kinesin associated protein 3): involved in, IGI with rempA, Oseg1 PMID:30546012
- CycY (Cyclin Y): involved in, IMP PMID:20059949
- pont (pontin): involved in, IMP PMID:11080158
- Oseg4 (Outer segment 4): involved in, IMP PMID:26364750; IGI with Klp64D PMID:30546012
- RpS12 (Ribosomal protein S12): acts upstream of, IMP PMID:33273532
- Nek2 (Nek2): involved in, IGI with dsh PMID:23583758; IGI with wg PMID:23583758; IMP PMID:28041905
- CG6420 (uncharacterized protein): involved in, IMP PMID:37798281; NAS PMID:37798281
- dally (division abnormally delayed): involved in, IGI with Notum (occurs in extracellular region) PMID:15647319; IBA
- Swim (Secreted Wg-interacting molecule): involved in, IDA PMID:22203956
- Nulp1 (Nuclear localized protein 1): involved in, IMP PMID:29437009
- Rnf146 (Ring finger protein 146): involved in, IMP PMID:30593492; IMP PMID:30796047
- CG9962 (uncharacterized protein): involved in, IBA
- hyd (hyperplastic discs): involved in, IMP PMID:28689657; IBA
- IFT43 (Intraflagellar transport 43): involved in, IMP PMID:26364750; IGI with Klp64D PMID:30546012
- peg (pegasus): involved in, IMP PMID:34580289
- Gint3 (GDI interacting protein 3): involved in, IMP PMID:25369031
- mts (microtubule star): involved in, IMP PMID:19556239
- Tnks (tankyrase): involved in, IGI with Axn PMID:24768997; IMP PMID:26975665; IDA PMID:27068743; IMP PMID:27138857; 3 more
- Cow (Carrier of Wingless): involved in, IMP (causally upstream of segment polarity determination; occurs in extracellular region) PMID:25360738
- CG2577 (uncharacterized protein): involved in, IBA
- apolpp (apolipophorin): involved in, IMP PMID:15875013
- ewg (erect wing): involved in, IGI with Apc, ebd1 (part of adult somatic muscle development) PMID:22028028
- Wnk (Wnk kinase): involved in, IGI with dsh PMID:23797875; IGI with fz2 PMID:23797875; IMP PMID:23797875
- CG12147 (uncharacterized protein): involved in, IBA
- Pp1alpha-96A (Protein phosphatase 1alpha at 96A): involved in, IGI with flw, Pp1-87B PMID:17318175
- ctrip (circadian trip): involved in, IMP PMID:40473626
- Plc21C (Phospholipase C at 21C): involved in, IMP PMID:38891118
- nito (spenito): involved in, IGI with arm PMID:18174108; IGI with wg PMID:18174108
- Ssdp (Sequence-specific single-stranded DNA-binding protein): involved in, IGI with lgs PMID:28296634
- dx (deltex): involved in, IMP PMID:38900140
- nej (nejire): involved in, IMP PMID:17410209
- rempA (reduced mechanoreceptor potential A): involved in, IMP PMID:26364750; IGI with Klp64D PMID:30546012
- skd (skuld): involved in, IMP PMID:18451032
- Klp64D (Kinesin-like protein at 64D): involved in, IGI with arm PMID:25063455; IGI with dsh PMID:25063455; IGI with wg PMID:25063455; IPI with dsh PMID:25063455; 1 more
- Usp8 (Ubiquitin specific protease 8): involved in, IMP PMID:20495530; IBA
- Usp47 (Ubiquitin specific protease 47): involved in, IMP PMID:26169834; IMP PMID:36749823
- hyx (hyrax): involved in, IMP PMID:16630820
- Pp1-87B (Protein phosphatase 1 at 87B): involved in, IGI with flw, Pp1alpha-96A PMID:17318175
- Hipk (Homeodomain interacting protein kinase): involved in, IMP PMID:19088090; IGI with Axn PMID:21628596
- CG9062 (uncharacterized protein): involved in, IMP PMID:37798281; NAS PMID:37798281
- CtBP (C-terminal Binding Protein): involved in, IMP PMID:16710294; IGI with pygo PMID:21468031
- Oseg1 (Outer segment 1): involved in, IMP PMID:26364750; IGI with Klp64D PMID:30546012
- flw (flapwing): involved in, IGI with Pp1alpha-96A, Pp1-87B PMID:17318175
- mir-315 (mir-315 stem loop): involved in, IMP PMID:17989227
- spen (split ends): involved in, IMP PMID:12783785; IGI with arm PMID:18174108; IGI with wg PMID:18174108
- CG18467 (uncharacterized protein): involved in, IMP PMID:41931626; IBA
- dco (discs overgrown): involved in, IMP PMID:16824922; IMP PMID:16987508; IBA
- Eip63E (Ecdysone-induced protein 63E): involved in, IMP PMID:20059949
- ebd1 (earthbound 1): involved in, IGI with Apc (part of adult somatic muscle development) PMID:21399610; IGI with lgs (part of adult somatic muscle development) PMID:21399610
- Diap1 (Death-associated inhibitor of apoptosis 1): involved in, IMP PMID:22304967; IBA
- trbd (trabid): involved in, IGI with arm, wg PMID:18281465; IBA
- dlp (dally-like): involved in, IGI with dally (occurs in extracellular region) PMID:11092814; IMP (occurs in extracellular region) PMID:11092814; IGI with Notum (occurs in extracellular region) PMID:15647319; IMP (occurs in extracellular region) PMID:25267296
- gish (gilgamesh): involved in, IGI with arr PMID:16341016; IMP PMID:16341016; IMP PMID:16987508; IMP PMID:20059949; 1 more
- nkd (naked cuticle): involved in, IMP PMID:33025907
- Usp12-46 (Ubiquitin-specific protease 12/46): involved in, IMP PMID:37798281; NAS PMID:37798281

Complexes and other annotated entities (1):
- USP46 deubiquitinase complex: involved in, NAS PMID:37798281
